Organism: Gallus gallus
Source: Gene Ontology annotations
Aspect: molecular function
Evidence codes: IBA biological aspect of ancestor; IEA electronic annotation

Genes annotated directly (1):
- RABGGTB: contributes to, IBA | enables, IEA

GO term: Rab geranylgeranyltransferase activity
Catalysis of the reaction: 2 geranylgeranyl diphosphate + protein-cysteine = 2 S-geranylgeranyl-protein + 2 diphosphate. This reaction is the formation of two thioether linkages between the C-1 atom of the geranylgeranyl groups and two cysteine residues within the terminal sequence motifs XXCC, XCXC or CCXX. Known substrates include Ras-related GTPases of a single family and the Rab family.
Identifier: GO:0004663
Synonyms: geranylgeranyl-diphosphate,geranylgeranyl-diphosphate:protein-cysteine geranyltransferase activity; GGTase-II activity; GGTaseII activity; protein geranylgeranyltransferase type II activity; Rab-protein geranylgeranyltransferase activity; RabGGTase activity
Parent terms: is a protein geranylgeranyltransferase activity
